Set: SRY
Organism: Homo sapiens
Source: Harmonizome dataset JASPAR Predicted Human Transcription Factor Targets 2025
Set type: transcription factor
Association: target gene-transcription factor associations predicted using known transcription factor binding site motifs
Measurement: association by computational motif search
sex determining region Y. This intronless gene encodes a transcription factor that is a member of the high mobility group (HMG)-box family of DNA-binding proteins. This protein is the testis-determining factor (TDF), which initiates male sex determination. Mutations in this gene give rise to XY females with gonadal dysgenesis (Swyer syndrome); translocation of part of the Y chromosome containing this gene to the X chromosome causes XX male syndrome. [provided by RefSeq, Jul 2008] (NCBI Entrez Gene Database, 6736)
Link: https://ncbi.nlm.nih.gov/gene/6736

Genes (2500):
H3C7 H4C15 SPDYE8 OPN1MW3 BANP MMP12 HEPACAM2 SPINT2 CDY1 SLCO1B1 AIFM2 ATIC RAB37 BUB1B-PAK6 GDI2 EXOSC8 NCAM1 PTPMT1 DEDD2 MRPL4 ALDH9A1 MRNIP ITPR3 VWC2 SNAPC1
OR2J3 LMO3 TMPRSS11F PCNA CLEC1B LILRB1 CRLF2 MS4A3 RPS21 RBMXL2 RPL5 TMEM39B FOLH1 DEFB109B ADAMTSL1 CDY2A ZSCAN25 TAF4B KCTD3 OR2T6 DPRX EPN2 CRIPTO3 EMC4 NUDT19
MED25 WFDC11 ADH7 DLC1 PRDM1 SMIM19 CLEC1A ZFP69B MEX3C PROM1 LEPROTL1 DEFB134 GLRX5 PNKD PMEL REG4 TRIM58 IL9R ACSM5 OGFOD2 MED23 LDLR KLRK1 OR8I2 TENT2
SNRNP35 NDUFS3 OR10AG1 KLF6 NMUR2 LRRC37A3 ABCA10 RB1CC1 ZNF791 SRGAP1 ZNF225 NUDT4B TTC8 RPP30 RNF212B ARTN PCDHA6 CPAMD8 ANKDD1B PKN2 ZIM3 DEFB108B OR2T11 TMEM94 RGS18
FXN TMT1A GPR15 SERPINE3 ZNF679 CDPF1 PRIM2 KLRC4-KLRK1 RALYL NEUROD6 ACOT12 FOLR2 FAR2 POLR3H EXTL3 SNX1 PCDHA2 CIAO2A MDFIC2 FLAD1 OR4N2 H2BC4 SETDB1 PYROXD1 RAB40A
HERC6 TMED2 FRAT1 CDK12 SPDYE11 SLC35G1 ZNF98 ROPN1B SPDYE12 SLC2A3 KRTAP20-2 DDX27 SEPSECS MED12 USP26 BOC PKIG SERPINA6 HIGD1B CA7 BPNT1 RLN3 TRIM2 MSR1 DNAJB13
TRDN BEND2 FAM81B FAM110B ENPP3 SELENOP TRMT9B CD84 EPC1 OR6C70 PCDHB11 COQ5 TECRL SAMD13 APOBEC3F TAAR1 F9 PTPN22 TP53BP1 MFAP5 CDS2 SPRR2E BMX EIF3F GPR171
YY2 NLGN4Y OR2T2 PROS1 CHST11 SYNE2 UFC1 ABCC2 IFIT5 RRH SSR3 NOX5 KGD4 C4BPA PSMA8 LRRFIP2 SIAE DEFA4 HSFY2 TMLHE ZSCAN16 NDRG1 NBPF19 SLC38A1 CCR6
MAB21L2 BHMT2 CABS1 CYLC2 OR14C36 OR5AP2 ARMCX5-GPRASP2 TTR ANTXR2 FSBP HTR1E SH3BGRL ZFAND6 HMGN5 SERPINB10 SCN3A RUNX2 NPIPB6 GUCY2F MSANTD3-TMEFF1 LARP7 LUM ZFYVE1 OR12D1 ZNF331
ACSM4 KRTAP27-1 NGLY1 OR4S2 COQ10B CDC42EP3 NIPAL1 NOX3 BMP4 CTXN3 PRR20E ASB18 TAAR6 POLR2K BCHE KLRC4 ZNF554 SFT2D2 EHF FANCM FAM229B PRSS48 ABCA9 KRTAP25-1 ARL13A
LPO MAP4K4 LRP12 SLAMF7 STAT2 MICA CDC73 ASCL3 MAPRE2 CYB5R4 IL9 PDE1A CCL16 FICD DFFB FGF12 PSMA7 EIF4EBP2 STRIP1 TNFRSF13B OR5D18 TRUB1 PKN1 TVP23C-CDRT4 PCDHB12
OR2L5 RSPH9 OR4K14 GPRC5A TARP ATAD1 COBLL1 MARK1 BMP3 NQO1 PYDC1 PI4K2B SPDYE17 NCLN FZR1 ABRACL NPVF RANBP17 GNL3 ZNRF1 CHD9 LAMC2 SOX5 REP15 RADX
LRRC9 GPR82 OOSP4A OTOP3 GPRC5C EEF1B2 TAX1BP1 ZNF883 NDUFS1 NR1I3 PPP1R2C LHFPL7 ABCA6 CXXC4 LRRTM4 NAB1 CERK MCMBP TJP3 TM4SF4 SYCP2L SEC23IP NXPE4 NSA2 CDH18
MFSD11 DEFB113 IFNG DHRS7 UCP2 LIN28B SLC7A13 LAMB4 GMNC FMC1-LUC7L2 SPDL1 FDCSP PSMF1 RFTN2 ABCF1 GLYAT FIP1L1 SMN2 SMN1 LIPI AP1AR ZNF292 CHIA COMMD3-BMI1 SNX27
IDO2 KLRF1 CMKLR1 LETMD1 IFT22 PTP4A1 OR1C1 SPANXN4 FOXP2 CLPSL2 AKR1C1 TUBB8 TMPRSS11A ALDOB SEPTIN14 MNDA ABCG2 ZMYND11 OR4F17 VTA1 PCDHA7 SLC36A4 ARL13B LRRK2 KRTAP9-4
CCNB3 LACC1 KLRF2 ACP7 RAB33B XRCC5 MOCS2 TMEM165 RNF148 PRAMEF8 KIAA0232 FPGT-TNNI3K NXF2B ABHD5 STX19 ANGPTL3 SPART RGS5 INTS8 TAL2 GYPE OR9H1 OR2L3 TMEM174 KLHL10
ZSCAN9 CAV2 ARL14EP CXXC1 CTAGE8 TGM3 CRISP1 TSPAN6 VRTN OR4B1 ABCD4 TRPS1 ZNF92 HTN3 ZNF268 SGPP2 LRRTM3 PCNX4 ARMCX5 SOCS4 OR2L13 FAM135A OR13A1 IL17F IRAK3
MAGEB10 PRAMEF13 PFKFB2 RNASE9 TIMD4 YIPF6 OR8B8 SPATA7 SNCAIP ZGRF1 OR2K2 OR5K3 SLC38A9 PCDHGA10 CALD1 OR2A42 UTS2 TOP3B BPY2C RNF133 SSU72L6 RANGRF TRIM50 FKBP6 SLC39A13-AS1
OR10A7 PSMD1 SHROOM3 SSX5 HADHB TERB2 H2AC11 SFRP4 COL28A1 FANCG PCDHB5 CSGALNACT2 RPS20 MRPS5 CCDC159 PDGFD SLCO1C1 REPIN1 FAM153A OR5T2 ZIC1 GSTA5 GJE1 ZNF366 ZNF532
MYOF IGF1 OR56A5 ABCA1 STX8 HMSD S100PBP BAZ2B CFAP52 PCSK2 OR13C8 ARFIP1 EXD1 KIF2A SART1 MRPL50 RBM19 CHURC1-FNTB ADAM15 COL15A1 FOLR3 OR6C3 NBPF6 SPATA21 PNLIPRP3
NAALADL2 TRRAP MMP7 FMN2 AKNA H2AL3 MPZL2 TUBAL3 DSPP GRXCR2 HEATR1 SLCO1B3-SLCO1B7 OR2M3 KIR2DS2 PPFIBP1 CCDC82 NME4 DDIT3 MAP1B DEFA6 YWHAB ADARB1 ZNF143 PCDHGA2 EMP3
CLEC4C MCAT ACCSL CPM SERPIND1 PRSS51 WDR70 TMIGD2 CARNS1 LDLRAD4 JAM2 CD36 GALP SORD LEP GADD45GIP1 ZNF30 OVCH2 MMP28 F7 OR4K1 IFT172 CTHRC1 NAA35 ALG10B
ST6GALNAC6 CAPN1 ADSS2 ODAD1 CILK1 KCNN4 ERICH2 TMEM154 SLC35A3 STATH OR7A5 SPANXA2 ZNF564 STK36 LRRC66 RNF25 TOX4 AEN SOS1 FGA PRDM9 TRIM59 LHFPL2 PRKD1 RNLS
RND3 PCDHGB2 PAFAH1B1 MYRIP LRTM1 TMC1 RNF7 ARHGAP11B DSG4 PDCD2L TMPRSS11D PXDNL IRF1 TRIM64 NPIPB3 NPIPB4 SLC1A4 FAM13B POU5F1B NOBOX CLDN25 KRTAP19-6 USP30 PIF1 MMP10
OR14I1 OIT3 CA3 POSTN RGS21 GOLGA8B GABRR3 AARSD1 NUTM1 PLA2G4A ETV1 TCEAL6 ETNK1 PRMT6 LDHA TNFSF13B CHUK CYP2C8 TUBB8B FOXN3 HLA-DQA2 MPV17 ANKUB1 AFF1 MOGAT1
GNAT3 MTERF3 GPR22 OR10A2 DPEP2 GPR34 HSPA4L TIPE2 FNDC1 AGR2 PARN KRTAP9-3 RHOJ ST8SIA1 TNFAIP8L2-SCNM1 PPP1R1C CAPNS2 SIGLECL1 SLC26A3 RIT2 HNF4G AXDND1 OR10X1 CEBPZOS C1GALT1
USP7 OR6N1 MTRES1 PPIAP39 SPATA16 KCMF1 COPS6 CDH19 WDR41 ECM2 CYP4Z1 UQCRB NME9 PLIN1 MOV10 SLCO1B3 CAPN13 PYDC2 OR6C6 TMEM268 ARHGAP11A-SCG5 MMAB LRRC19 COL17A1 DAZL
OR8K5 RNF4 TNFSF18 S1PR1 MARCHF7 AOAH HNRNPA1 ANKRD53 P2RX3 CBX5 CHMP2B CCDC88B SLC24A5 SULT1C4 ANGPTL1 KRTAP9-6 CDR2 IL2RG COPG1 CWC15 METTL22 TJP2 ZNF582 CELA2A OPN5
LSM12 PRPF38B CWF19L2 CXCL13 PALS1 SMIM17 MESP2 SUFU GPR141 GREM2 TMEM52B CFLAR ZSCAN26 ADRM1 SPINK7 MEI4 KRTAP10-11 VSIG2 IGFLR1 ZAR1 PTHLH PATE4 TSPAN18 GPR45 FNDC3B
GUF1 MAP1LC3C ZNF575 VN1R1 ZNF525 ADA2 FKBP1C SCN1A GSTA1 PPIAL4A PPIAL4E PFKM RFX5 LIG4 OR5I1 STX7 GLRA3 STRADA HNRNPA1L2 SLC25A46 TGIF2LY TGIF2LX HYAL4 UNC13B NOTO
KHDRBS1 LIPC RBM46 ABHD13 ASIC5 VWA5A A4GNT MMAA NMBR EBLN1 CUX2 MECR NMS OR5P3 FAABTP FGGY METAP1 ABCA8 TSPAN19 MPZ LRRIQ1 CHGA PIGB MLH3 IFI27L2
LYRM9 CDC37L1 OVOL2 IMPG1 DNAAF11 STPG4 OR8J3 OR4D11 OR4C45 DEFB105A PTGER2 ZC3HAV1 HAT1 PBLD MC3R C1QBP TIGIT GPR42 CGN EIF3A HEPN1 SGCB ZNF766 STEAP2 FBN2
AVEN SPANXB1 CRTAM OR2T33 NSUN6 MRPL48 SH2D3C ZBBX GIMAP2 FAM156A RXFP1 ARL5B PRR23D2 RAMACL CDADC1 TSLIG3A CLEC4G PLAU RNF32 UBE2B OR13C2 HEXB CDKL3 SLC18A1 HVCN1
OR8K1 GTF2A1 CALN1 VCPKMT FIGN OR2J1 WDPCP ZFP3 WDR12 TRIM49D2 WWTR1 LIPM IFT56 EIF5AL1 RASGRP3 PRKAR1A GRIK5 KRTAP12-3 UBASH3A BCS1L PMPCB CEP85L OR4F29 OR4F21 FIBIN
CTAGE15 DYDC2 PLSCR5 OR5AS1 GMNN KIAA2012 OR4F16 AKR1E2 OR5L2 SP8 MED13 DPYD SRFBP1 SLC9A9 WBP11 CADPS2 EMB SOD1 KRTAP20-4 UBE4A TPO EVI5 DPPA3 SLC35G6 CFHR4
THUMPD2 REXO2 SEPTIN8 KRTAP19-4 FUNDC2 NELL2 ITPRID2 H4C7 BRIP1 PRAMEF14 SCGB2A1 LRIG3 KRTAP9-8 PRL BTN3A3 IFIT3 PRPS1L1 GNPDA1 OR5M1 ZBED8 CLCA1 OR7A17 DUXB HINT3 RAB3C
UTP4 LSM6 OR10G4 KRT23 MYT1L AGXT OR2C3 KCTD18 RPS4Y2 FBXO38 NEU3 PCDHA3 IFNAR2-IL10RB SPATA17 DEFB129 PHACTR1 AZIN1 GTF2H1 KRTAP9-2 KRTAP9-7 NUGGC PPM1D ST18 SPMIP11 NBPF4
OR52E8 HOXA6 SEC22B CD1C INSYN2B TNKS2 DMAP1 OR11H1 PLN ACSL3 BROX CHAC2 TRIM73 FETUB MRPS33 PNLIP CTTNBP2 DEFA1B DEFA3 DEFA1 ANKRD37 CDC42SE2 CECR2 OR1L8 PKD1L3
TMEM212 FKBP3 ZNG1E DEF8 DGKQ IDUA ZNF718 TMPRSS11E TLR6 ABCG1 ZNF396 THBS2 SUGCT SLC6A15 CIDEC KMO BTN1A1 TAS2R7 CNTN6 RAP1B TMEM242 LY9 ABCB1 DNTT BARHL2
STAG2 TERF1 COA6 NOS1AP DYRK1A RARS2 ORC3 VASP GASK1B DRC8 RBMS3 VGLL1 PDE4D LNPEP DGKH OR13C3 FBXO27 SIDT1 UGT8 GLRX2 DMD ODAM ANKRD30B LDHC SLC5A12
SIRT5 DDR1 JRKL MVK PDS5B FHIP2B CENPVL1 MGST3 PLEKHM2 CPB2 RPE65 SMIM10L2B BTN3A2 LCA5 LY6E ATAD5 OR4X1 SENP8 SLC2A11 FBLN5 DNASE1L3 UBE2E3 JADE2 GBP7 ITGA6
RIMKLB TAS2R20 HSD17B6 POU6F2 EBF1 AHCY CCNB1 PCDHB2 CRB1 RFXAP CCDC81 KLHL38 CUL5 ITFG2 SPATA31D4 SPATA31D3 RPL21 ERGIC2 KLHDC1 OR2T10 SLC9B2 RGPD5 NEUROD4 KRTAP4-5 STK31
GNAO1 FAM3C CASP8 CD163L1 TRIM16 OR2T7 H2AC4 SHISAL2B SCYGR7 OR8H2 RTN4IP1 OR4N4C OPALIN XRCC4 OR4L1 LGALS14 POLN ATAD2 MTRF1 PREX2 MRPL44 NR2E3 ZNF391 TMEM167A OR4P4
FABP12 RAB21 HAUS3 PCDHB9 PCDHB6 TINAGL1 PKHD1 ANO6 GBP4 PIMREG ARSL ATL1 TET2 DTNA OR4C13 LEAP2 MGAT4C BHLHA15 DNPH1 PYY DHX40 PDP2 TP63 F12 ZNF783
TRIM43B HHLA2 MATN2 TMEM102 RORA MTG1 GLTPD2 PUS1 MMP2 ZNF534 SSX3 PAIP2 ZNF394 ZC3H11B ACADM SURF6 OVCH1 CAMSAP3 CRK BRINP2 NAGS LRRC2 CCDC148 SLC25A45 UPB1
CELF1 IGFL3 ACTG2 ZNF207 AP5S1 CHRNG MED24 ATG2B CCDC18 NRF1 ARF6 CCDC91 SF3A3 FURIN NOP10 GSC PPM1N COMMD3 SPRR2A PSPN TOGARAM1 WASHC3 DMAC2 NIBAN3 ENTREP1
FAM246C CENPS-CORT SAMSN1 TRAPPC8 SERPINA9 FBXO34 ZNF674 GPRASP1 ALDH8A1 RXRG KATNA1 HAUS2 CDK8 BCKDHB DORIP1 OR8U1 RNF19A BAG3 PPP2R3A RIPOR2 TM4SF18 DDI1 SLC38A3 CDIPT IDI2
INPP1 GSTA2 RAB5A PCDHGA7 UGT2B11 BDH1 ACSM1 ITLN2 FLG2 TFDP2 BPIFC FXYD1 GRN CEP97 VAMP5 NPRL3 DSG2 GSTM1 DUSP11 HABP2 EFHB SPDYE18 CDK1 UGT2B7 ZNF585A
SLC2A9 SCYGR6 HEMK2 OR5D3 TSPAN13 TPD52L1 DEFA5 OMD ARPP21 OR13C9 MBD4 SUMO4 ADGRL2 FANCI NUDC P2RY13 OR10Z1 LRRIQ3 PMM1 CCL26 LRRC4C IFI16 CCNC NCKAP5 PM20D1
EIF3B LANCL1 MICU3 NR2F2 ANKK1 TTLL1 PARP11 ARHGEF10 SNX8 SULT1A1 SULT1A2 PZP PDIA3 TMEM176A BYSL MED20 NAA60 SMARCAD1 RAD23B OR2A7 FPGT OR11A1 CENPC BRSK1 PLEKHA5
ARHGEF33 C1QTNF3 IARS2 CYP21A2 PANK3 YIPF4 KMT5C GATD3 OPRPN SNORC CFH UNC50 FXR1 ANTXR1 TEX19 SHOC2 FAM47C DUS4L SLITRK1 APOL6 DNAJB6 NSG1 OR8K3 GALNT3 DEFB126
OTX2 POLR1B SLC10A5 STEAP1 C1D GABRA3 SLC15A5 ZNF205 FOXD3 PTPRC OR4A47 AGAP4 TPCN1 BCO1 THOP1 SCML1 LRRC43 SCLT1 SLC27A1 ANK3 CCZ1B DGAT2L6 RGS7BP GCDH MAGEB18
E4F1 OR11H7 TMEM238 ZNF577 HSDL2 PACSIN1 RPL28 DRC10 GPRC6A PHYH GFM2 FGB NIT2 KANSL1L SPINK9 ZNF623 MCTS1 SLC13A1 FOXP1 TM9SF4 DUT DNAH6 AMPD2 SYNDIG1 LPGAT1
KIF2B KLHL24 ZNF614 BUB1B NAA16 OR1A1 ADO EXO1 AKAP17A VPS45 KLF12 NPIPB9 GPHN RPS27A TMPRSS2 MALRD1 BICRA H3-3A IGSF1 IL12B CLCA4 KRTAP9-9 DZIP3 LRRC63 RPL32
OR5H2 BBS2 ERBIN FAM241A SCYGR8 NUP107 ABLIM3 RAB27A CDH26 LOC102724652 SERPINA2 ERCC5 TPGS1 PPIAL4C OR9Q1 ARL11 SLC7A8 ADGRF1 OR2H1 EIF2S3 SLC10A6 MAP2K1 SLC39A10 ABI3BP TIPIN
PPP2R3B TAS2R8 NT5C1B-RDH14 TCF7L2 NXPH1 ACMSD NXPE2 CCNG2 ZCCHC13 CCR5 IDS HSH2D RAB34 MYH1 PI4KB OR2B8 NSRP1 OR2T35 OR4D10 DCAF8L2 FCAR HLA-DRB1 OR5AR1 ASB17 RNF43
CHAMP1 RAB9B FGD6 SLC22A15 FAM3D CFAP299 PPP3CA CD52 SPAG1 RRP1B COQ2 OR2AJ1 SLC25A48 EYS TIRAP DTD1 TLCD5 FBXO16 OTP ACTN2 CNTD1 P2RY10 SDE2 OR2M4 LIMS3
ARHGEF9 OR2AP1 NXF3 PITRM1 CSNK2A2 OR1L4 CXCL5 COA3 PNISR TMEM244 NPM1 TMEM14B OR2A25 COG6 ARPC2 NPIPB7 ATP6V1G3 OR8G1 CEACAM6 BCL11B PRPSAP2 RTRAF RBM33-DT DSC3 GTF3C6
CMC4 PLSCR2 RPA4 UBE2D1 HTR2B PIN4 RNASE6 FOXQ1 GATA6 TTC23L ST6GALNAC3 MRE11 TEX50 LGALS16 SPANXN1 DCK MRPS9 FAM209B FHDC1 GLYATL2 PDGFRL MSTN LYZL1 CLEC2A DPY30
OR5M11 THSD4 OR12D3 KCNJ1 OR10A3 TSG101 SPINK4 ZNF17 LYRM7 HMCN1 CALCB FAM178B RSL24D1 FGFBP2 SLC35A5 LRRN4CL HEY1 ADGRG7 NOPCHAP1 TSNAX-DT CRYBA1 RORB OR51F1 OR11G2 OR10G8
KAT2B ZNF487 PCDHGA12 DHX36 ADGB ZNF280C CD46 SETDB2 PCK1 HIVEP2 OR2T4 NFILZ KRTAP11-1 LGALS13 ALDH3A2 MAT1A CCL23 OR5T3 NDFIP2 ACAD10 TOMM22 C6orf89 TUBG2 RASSF8 TGFB2
GYPB AACS ESM1 SPATA31D1 GLIPR1L1 PGA5 STON1-GTF2A1L SANBR ZNG1B DLEC1 COL14A1 MB HERC5 MSRA P2RY12 TMEM139 HTN1 OR4A16 SLAIN2 KLF7 MRPL42 ADAM29 RDH16 CYGB PFKFB3
CMSS1 NBEAL1 INTS7 CEP126 MGMT MS4A15 BAAT XKR9 OR2B6 ENAM DTL GJA1 ZNF594 RAB43 OR6C2 OR6C1 LACTB2 CCNT2 SPARCL1 CNOT2 DNAL4 IMPG2 VAT1L UFL1 CLDN18
TRMO FCSK GARIN1A RAB3GAP1 PSKH2 IFI44 OR9A2 FEZF1 MED12L PGPEP1L TTC5 SEC24D OR52B2 ZFY OR5K4 PEMT ZBTB10 UGT2A3 HIF1AN JPT1 EVI2A SCGB1C2 WDR17 EDC3 OR10J5
IL13RA2 LONP2 TMPRSS15 ANGPTL5 CENPH PRELID2 MROH2B NCKAP1L MTERF1 SLPI HLA-DRA RPL15 ARMS2 PLPP6 CCDC196 DLX6 CRNKL1 ZNF83 SMR3B RNASE12 KIR3DL3 MAGEA11 ZNF829 M6PR ADAMTS13
ZNF568 CAMK1G NPS ZNF765 RAC2 LCE1E SLC5A4 STK17B BOP1 CCDC127 ATP5PB PFN2 OR4D6 COPS2 ZNF146 NANOG MUC15 ZNF547 DNAJC12 DYNC2LI1 SERPINB11 EBLN2 UGT3A1 GALNT15 MMP14
HIPK3 SPNS1 SCAF1 GIMAP4 GSTM5 TMEM144 VIM ORC5 KLHL15 S100A11 OR7G3 GTF2H2C SNX12 SMTN OR4C46 CEP44 RNASE3 VLDLR GPT2 FBXO8 LMO7 SLC46A1 USP25 ADAMTS6 GRXCR1
SCN10A FRY ACE2 MRPS35 GUCY1A1 RBM14-RBM4 KRTAP3-1 FBXL22 MRPL39 CPE SFI1 GABRG1 KLHL20 KRTAP13-3 IL23R COX18 KIAA0408 LRIT3 OR2A14 PCDHGC4 HLA-G DHX29 MUC7 FAM209A SLC7A3
LYZL2 ZNF407 ZNF354C VRK2 FSD2 KRCC1 WTAP HRH4 OR1Q1 PPP1R16B FOXD4L3 CNIH1 HPS5 MTREX IL21 KCNA2 BCL2L2 ZNF215 MRGPRX1 DUSP14 CEP290 OR51G1 OR2A12 SEMA3C ECRG4
RIN2 KLHL14 IL13 TCEANC2 SDHC IL33 PRDM13 KCNIP4 DEGS1 TMEM40 PLCL2 KLK10 SALL2 ZNF536 RNF138 USP20 TAS2R9 NSF GTSF1 TUBA4A ZNF546 FCER1A COQ9 SLC25A15 CIAPIN1
SST HNRNPC UBE3C TRIM74 OR11H12 ABCB5 HSPA1A OR8B12 LPL ACIN1 LY86 DDX42 ACSM3 ARL9 TTC17 NUTM2D NUTM2B NUTM2A SLC7A2 ETS1 PRAMEF9 CYP2E1 LTBP1 CUL1 GPR87
CCL18 EXOSC2 RAB40AL SEC14L2 POLR3K WDHD1 AP1S2 KRTAP5-3 NWD1 CD69 MIER3 TEX47 LYZ NUTM2G PF4V1 FOXG1 RGPD8 ELMO2 ZSCAN5A GTF2I YAP1 B4GALT3 ADGRL4 ZNF275 PTPRZ1
TECTB MBD3L5 TNK1 OR5M9 SHQ1 SPICP3 PDPN CASD1 CNTF CNBD1 PRR5L HECTD2 PSMC2 RAB18 SOAT1 GPR65 FCRLB AADAC MRPL15 VWA3B HSD17B13 SLC13A3 CARD6 C4BPB SESN2
SETD7 DSCAM SUMF1 ETV5 INSIG1 SGTB OR5F1 DCBLD1 VIT GAPDHS TMEM230 ST3GAL5 TFF2 GIPC3 YJU2 SPRED1 SERINC3 ZBTB33 ING3 FOXD4L5 OR8J1 MAVS GLMN GYS2 SPINK1
LCE1B LRRC70 FASLG IFT88 TMEM258 TYR RHBDD1 SAMD7 SAMD9 EPG5 TEKT5 FEN1 KLHDC9 RPL36A-HNRNPH2 CCDC54 PLEKHS1 TMEM53 LOC105378220 TCHHL1 NOL6 PAX4 BTK SCG2 RP1L1 RPL36A
RABEPK UBXN1 AASDHPPT HADH OR52E1 TASL ACOD1 GARIN2 TENT5D AGAP9 DCPS MAML2 CD53 PBK LYG2 ATP6V0A4 PLOD1 BLVRA FER SPTLC3 DNAH11 G2E3 SCAF8 ASB14 KCNJ8
ZNF800 COLEC10 EQTN TSHB COL4A1 NT5C3A CCDC125 YJU2B ZNF892 SLC71A1 OR51A2 MAPKAPK2 KRT222 GBA3 ASNS SPINK14 ZNF880 HFE CDH10 EXTL2 SECISBP2L PHC1 ACSM6 COQ3 TAF1B
ZNF451 MOGAT2 RGL4 RNF103-CHMP3 NCBP1 FILIP1L PCDHB7 PPP3R1 TXLNA KIT TLR1 AMY2A UGT2A1 TSTD2 ZNF221 PCDHGA9 PHF20L1 BCL9 ROCK1 CLEC9A SCUBE2 PHGDH SNRNP48 TNFRSF10B KIR2DS4
GATB JAM3 OR6B1 AREG ARSH UGGT1 SHF SDF2 BRMS1L TPST2 UGT1A5 SUPT6H CCNB1IP1 RNF11 SLFN14 AMBP PRR5 OR4A5 PELI1 MYH2 SYNGAP1 YPEL4 OR10H4 SINHCAF RTL8C
MINAR1 CCDC190 ITPRID1 ARMH2 ZNF595 COL5A2 OR4N4 MTF2 G6PC1 PPP1R26 DEFB132 OR2F1 ERCC4 TIGD1 CLRN1 CALCRL NPAT KIR3DL1 PHOSPHO2 FNIP1 EIF4E2 TIGAR CARD8 NOP56 ZC2HC1A
KLHL23 NLRP9 ZNF483 RIOK2 ZNF561 CABIN1 TMC3 NKTR CR2 DIRAS2 LDLRAP1 COPRS DNALI1 FOXR1 LRRC57 ATG14 VEPH1 OR4C6 PGAM5 SCG5 MS4A4A PDE6H ZNF586 TAS2R30 OR52D1
LZTS1 SLC11A2 XRN2 RGS20 KRTAP6-1 FASTKD3 SPRY3 VN1R4 SUGT1 ST6GALNAC5 MINDY1 PRUNE1 HJV CFAP210 PDE11A SPTA1 ARHGAP24 TUBG1 RBBP5 FBXW10 CP PCDHGC3 CIMIP7 ITGAL OR2C1
GPR149 ALG5 INSL3 TUBA1A NYX MOBP PFN4 CTSV RPRML CRKL CHST12 RRP8 DCP2 MAP6 MRPL13 DDX24 CCDC73 BCOR P2RY14 PNPO ERMAP WFDC1 LAPTM4A CASP12 SPIRE2
PLA2R1 IGFBP5 DAZ2 DAZ4 COIL ZNF365 APBA3 MANEA BABAM1 EXOSC1 ARHGEF6 SIL1 KCNJ11 REEP2 A1CF CBR4 SLC19A1 ALG13 LANCL2 RAB7A IL17D P3H2 MDN1 CD37 TRAF1
CDKAL1 SMCO1 PRSS21 BTBD16 NUMA1 ITPRIPL1 HSPBAP1 CYP7A1 SNF8 LUZP4 SPX TRNT1 CDK10 CDK16 PTCD1 MUC21 WNT8B NUDT14 KLHL28 RPL3L ZNF557 RPL23A ORAI2 FKTN MBD3L3
CCDC141 IL5RA ADGRG4 PLXDC2 LRTOMT ZNF664 SPOPL USP21 ADAMTS5 PDE6C RRN3 KLRC3 GOLGA7 SWT1 BAX ZNF91 RHBDL2 ZNF597 IFITM2 MTHFD1 IFI27L1 DAO AGL PIK3CA SLC22A25
STXBP1 GZMK CRACR2A PIGBOS1 IL1R2 DDX18 BEST4 SLC22A8 FAM228A KHDC1L TSPAN1 TSPAN9 MIOS RDH8 GOT2 PHF10 TIA1 GRAMD1A MT4 NIBAN2 NBDY ATP5MF KHDC4 SVBP ATP5MF-PTCD1
LRRC51 CCNP FAM246B LHX8 IP6K3 NDNF SSR1 F2RL2 CCDC152 R3HCC1 FGF7 EPHB1 STK35 SCAP LGALS3 TCP11 EDDM3B TNFAIP6 AKR1C4 SRY REG3G RRAGB PTPRB NXPE1 APOBEC3A_B
ANXA10 DTX4 PTS TOE1 METTL9 FBXO25 FAM47E-STBD1 VSIG1 OR5M3 TAS2R60 GPX6 TNFRSF11B IRF2-DT IFT43 TPD52L2 SLC25A31 RGS1 SLCO1A2 COL21A1 TCTN2 CCNJ STARD5 ALDH1A1 MON2 DMRTC1B
NFE2L3 CREBRF CFC1 TNNC1 GORAB NIPSNAP2 GSDMB MYDGF GHITM BCL6 SLC6A20 GSTA3 PTDSS1 PCM1 ARPP19 ZNF620 WDR49 SPANXN2 TNXB GP5 STT3A OR10J1 SEH1L CLK4 CYP2C19
VAC14 ADAM20 TAS2R42 SLC38A11 ZNF619 YEATS4 MMRN1 ADAMTS19 POLR1A CEP41 POLE4 SENP7 KCNU1 SNTG1 FRG2B ATP1A4 CLCN3 TRPC5OS DRG2 KCNE2 HPGD UNC45A TNFSF10 CCT8 MUSK
XKR8 KCNJ5 ZBTB40 NCF1 TM4SF1 PRPF39 SOX2 FRG2 NHP2 GUCA1C CSDE1 OR1N1 RNPEP L1TD1 PGA3 TRPA1 HTR3B GAPT L3MBTL1 XKR7 RAB38 NBPF11 RGMB LDB2 CAPN7
CLDN12 PATJ MARCHF10 ATOSA HROB STRIT1 LRAT VAPB CBR1 FAM9B MRPL9 PACRG MYLK3 CYP4X1 GFRAL RRM2 MRPL10 TRIM55 RFC5 RNASE11 DNAJC16 MAN2A2 BRDT LRRC46 EDNRB
ALAS2 OR8H3 URGCP-MRPS24 DEFB115 CRYBG3 ADGRF4 PAPPA PIK3C2G ZBED6 ARL6IP5 TGM5 CASR CTDSP2 SMCO2 GABARAP MPP3 SPACA3 LGALS8 GPD1L MYRFL GADL1 HAS2 TRAT1 MORN3 EML6
OLFM3 RPLP1 TBX15 CASP9 SEC23A IFT74 HMGCR CYP2A13 IYD FAM180A RNF214 ZC3H11A LURAP1L SRSF5 PPP1R15A CD300LD HPR CATSPER2 MAPKAP1 GPATCH1 PI4K2A SEMA3E TOX CLDN20 HSF2BP
CYYR1 ERCC6L2 OPN3 SMC3 CNTN5 TAF13 PROC VDAC1 COMMD2 HTATSF1 ACP3 PLAAT4 MTRFR H3C13 ZNF875 PRRT1B NR4A1AS OR52N4 LMAN1L IFNW1 OR1E2 GOLGA6C GP2 PCDHGB4 KRTAP21-3
MCTP2 IL36RN SULT1C3 CSNK2B C1GALT1C1L COA5 VRK1 ASPA SLC16A10 PANX3 GOLGA6L9 ECI2 MSH6 GDF3 ZNF681 ARL8B KIFAP3 OR52R1 OR2T1 RTF2 CPHXL2 CPHXL BCL2A1 ZNF302 IQCJ-SCHIP1
RMI2 HNRNPAB KATNBL1 GRIA4 COL6A5 RNF122 MAB21L3 VPS25 FIS1 BFAR ZBTB35 ITLN1 STOX1 FUT9 OR1J2 SPTLC1 LRRC31 FRMPD2 RNF141 AMPD1 PMCH NBEAL2 ZBTB24 MPP2 MAP2K6
NRXN1 MCOLN3 CRY2 CDC42 TM4SF20 CNTNAP3 OR5K1 SCGB2B2 ADRB2 SCGB3A2 HPCAL1 RBBP6 FAM170A PCDHB14 TMA16 NPNT ZNF570 PGLYRP2 PPM1B ARPC3 LAP3 TOR1AIP1 MLANA LAMA2 OCLN
RHCE ASDURF CFAP418 UPK3BL1 RPS21-DT CHIC2 CHRNA6 CCDC180 ANKFN1 CORO7-PAM16 DEFB114 CGGBP1 ABCD3 CLCN7 BMP5 ABHD16A CD4 CRYAB CD48 CATSPERB BMPR1A ATP5IF1 CCN5 AKR1C8 CIRSR
